Relations of Homo sapiens ASAP1 in MSigDB transcription factor motif sets, through Pathway Commons

ASAP1 has its expression controlled by SMAD3; VDR.